spinal muscular atrophy, Jokela type
Homo sapiens, Alliance of Genome Resources disease annotations

A spinal muscular atrophy that is characterized by adult-onset of muscle cramps and fasciculations affecting the proximal and distal muscles of the upper and lower limbs and that has material basis in heterozygous mutation in the CHCHD10 gene on chromosome 22q11.

Identifier: DOID:0081356
Synonyms: SMAJ
Parent terms: is a autosomal dominant disease; is a spinal muscular atrophy
Evidence codes: IAGP association of genotype and phenotype; IEA electronic annotation

Associated genes (3):
- CHCHD10 (coiled-coil-helix-coiled-coil-helix domain containing 10): implicated via orthology, IEA based on Chchd2 (Dme), MIX17 (Sce) | implicated, IAGP
- CHCHD2 (coiled-coil-helix-coiled-coil-helix domain containing 2): implicated via orthology, IEA based on Chchd2 (Dme), MIX17 (Sce)
- CHCHD2P9 (coiled-coil-helix-coiled-coil-helix domain containing 2 pseudogene 9): implicated via orthology, IEA based on Chchd2 (Dme), MIX17 (Sce)
